POU2AF1 (Homo sapiens): relations recorded in curated interaction databases

POU2AF1 interacts with ATE1 (IntAct/BioGRID) [PMID 26186194, 28514442, 33961781]; CCDC120 (IntAct/BioGRID) [PMID 32296183]; CIMIP2B (IntAct/BioGRID) [PMID 32296183]; DGCR6L (IntAct/BioGRID) [PMID 32296183]; FOXD2 (IntAct/BioGRID) [PMID 32296183]; GATA2 (IntAct/BioGRID) [PMID 20211142]; GPS2 (IntAct/BioGRID) [PMID 32296183]; GTF2H1 (IntAct/BioGRID) [PMID 20211142]; GTF2I (BioGRID) [PMID 21549311]; HEMK1 (IntAct/BioGRID) [PMID 32296183]; HGS (IntAct/BioGRID) [PMID 32296183]; HOXC4 (HPRD) [PMID 12672812]; HOXC8 (IntAct/BioGRID) [PMID 32296183]; HOXC9 (IntAct/BioGRID) [PMID 32296183]; ITGB4 (IntAct/BioGRID) [PMID 32296183]; KLHL38 (IntAct/BioGRID) [PMID 32296183]; KRTAP12-1 (IntAct/BioGRID) [PMID 32296183]; KRTAP13-2 (IntAct/BioGRID) [PMID 32296183]; KRTAP15-1 (IntAct/BioGRID) [PMID 32296183]; KRTAP19-3 (IntAct/BioGRID) [PMID 32296183]; KRTAP19-5 (IntAct/BioGRID) [PMID 32296183]; KRTAP19-7 (IntAct/BioGRID) [PMID 32296183]; MEIS2 (IntAct/BioGRID) [PMID 32296183]; MSX2 (IntAct/BioGRID) [PMID 20211142]; NAB1 (IntAct/BioGRID) [PMID 20211142].
POU2AF1 interacts with NDUFAF3 (IntAct/BioGRID) [PMID 32296183]; NOTCH1 (IntAct/BioGRID) [PMID 27229929]; OTX1 (IntAct/BioGRID) [PMID 32296183]; PAX8 (IntAct/BioGRID) [PMID 20211142]; PITX2 (IntAct/BioGRID) [PMID 32296183]; POGZ (IntAct/BioGRID) [PMID 32296183]; POU2F1 (IntAct/BioGRID/HPRD) [PMID 9418884, 10541551, 11380252, 12727885, 20211142]; POU2F2 (IntAct/HPRD) [PMID 9819426, 20211142]; PTPN11 (IntAct/BioGRID) [PMID 27229929]; RAMAC (IntAct/BioGRID) [PMID 32296183]; RBM24 (IntAct/BioGRID) [PMID 32296183]; RHOXF2 (IntAct/BioGRID) [PMID 20211142]; ROR2 (IntAct/BioGRID) [PMID 32296183]; SCAND1 (IntAct/BioGRID) [PMID 32296183]; SIAH1 (IntAct/BioGRID/HPRD) [PMID 11483517, 11483518]; SIAH2 (HPRD) [PMID 11483518]; SLC22A1 (HPRD) [PMID 11136971]; SLC22A2 (HPRD) [PMID 11483518]; SMAD2 (IntAct/BioGRID) [PMID 20211142]; SUB1 (BioGRID/HPRD) [PMID 9632764]; SYK (IntAct) [PMID 16713566]; TBX6 (IntAct/BioGRID) [PMID 32296183]; TENT5B (IntAct/BioGRID) [PMID 32296183]; TFG (IntAct/BioGRID) [PMID 32296183]; TLX3 (IntAct/BioGRID) [PMID 32296183].
POU2AF1 interacts with USP2 (IntAct/BioGRID) [PMID 32296183]; VAV1 (IntAct) [PMID 16713566]; VGLL3 (IntAct/BioGRID) [PMID 32296183]; VPS37C (IntAct/BioGRID) [PMID 32296183]; XRCC5 (HPRD) [PMID 12672812]; XRCC6 (HPRD) [PMID 12672812]; YPEL3 (BioGRID) [PMID 32296183]; ZNF414 (IntAct/BioGRID) [PMID 32296183]; ZNF581 (IntAct/BioGRID) [PMID 32296183].
POU2AF1 is in a complex with POU2F1 (CORUM) [PMID 12727885, 16103132]; TLE1 (CORUM) [PMID 16103132].